Organism: Homo sapiens
Source: DISEASES (Jensen lab), knowledge channel; confidence from 1 to 5

Genes annotated directly: confidence 4, UniProtKB-KW (60):
- AP5Z1 (adaptor related protein complex 5 subunit zeta 1)
- SPG21 (SPG21 abhydrolase domain containing, maspardin)
- VPS37A (VPS37A subunit of ESCRT-I)
- HACE1 (HECT domain and ankyrin repeat containing E3 ubiquitin protein ligase 1)
- DSTYK (dual serine/threonine and tyrosine protein kinase)
- NFU1 (NFU1 iron-sulfur cluster scaffold)
- ATP5MC3 (ATP synthase membrane subunit c locus 3)
- NT5C2 (5'-nucleotidase, cytosolic II)
- SPAST (spastin)
- C19orf12 (chromosome 19 open reading frame 12)
- KIF1A (kinesin family member 1A)
- AP4S1 (adaptor related protein complex 4 subunit sigma 1)
- GBA2 (glucosylceramidase beta 2)
- SPTAN1 (spectrin alpha, non-erythrocytic 1)
- AP4B1 (adaptor related protein complex 4 subunit beta 1)
- TFG (trafficking from ER to golgi regulator)
- ZFYVE27 (zinc finger FYVE-type containing 27)
- DDHD1 (DDHD domain containing 1)
- FARS2 (phenylalanyl-tRNA synthetase 2, mitochondrial)
- PNPLA6 (patatin like domain 6, lysophospholipase)
- SELENOI (selenoprotein I)
- ATP13A2 (ATPase cation transporting 13A2)
- B4GALNT1 (beta-1,4-N-acetyl-galactosaminyltransferase 1)
- FICD (FIC domain protein adenylyltransferase)
- ERLIN1 (ER lipid raft associated 1)
- MARS1 (methionyl-tRNA synthetase 1)
- NIPA1 (NIPA magnesium transporter 1)
- UCHL1 (ubiquitin C-terminal hydrolase L1)
- TMEM63C (transmembrane protein 63C)
- KIF5A (kinesin family member 5A)
- IBA57 (iron-sulfur cluster assembly factor IBA57)
- CPT1C (carnitine palmitoyltransferase 1C)
- KIDINS220 (kinase D interacting substrate 220)
- PI4KA (phosphatidylinositol 4-kinase alpha)
- KPNA3 (karyopherin subunit alpha 3)
- RNF170 (ring finger protein 170)
- REEP2 (receptor accessory protein 2)
- DDHD2 (DDHD domain containing 2)
- SLC33A1 (solute carrier family 33 member 1)
- RTN2 (reticulon 2)
- ARL6IP1 (ARL6 interacting reticulophagy regulator 1)
- CYP2U1 (cytochrome P450 family 2 subfamily U member 1)
- KLC2 (kinesin light chain 2)
- AP4M1 (adaptor related protein complex 4 subunit mu 1)
- HSPD1 (heat shock protein family D (Hsp60) member 1)
- CAPN1 (calpain 1)
- AMFR (autocrine motility factor receptor)
- AP4E1 (adaptor related protein complex 4 subunit epsilon 1)
- ABHD16A (abhydrolase domain containing 16A, phospholipase)
- MAG (myelin associated glycoprotein)
- PCYT2 (phosphate cytidylyltransferase 2, ethanolamine)
- ERLIN2 (ER lipid raft associated 2)
- MTRFR (mitochondrial translation release factor in rescue)
- AMPD2 (adenosine monophosphate deaminase 2)
- ALDH18A1 (aldehyde dehydrogenase 18 family member A1)
- HPDL (4-hydroxyphenylpyruvate dioxygenase like)
- ENTPD1 (ectonucleoside triphosphate diphosphohydrolase 1)
- GJC2 (gap junction protein gamma 2)
- SPTSSA (serine palmitoyltransferase small subunit A)
- UBAP1 (ubiquitin associated protein 1)

Genes annotated directly: confidence 5, MedlinePlus | confidence 4, UniProtKB-KW (13):
- ATL1 (atlastin GTPase 1)
- BSCL2 (BSCL2 lipid droplet biogenesis associated, seipin)
- CYP7B1 (cytochrome P450 family 7 subfamily B member 1)
- FA2H (fatty acid 2-hydroxylase)
- L1CAM (L1 cell adhesion molecule)
- PLP1 (proteolipid protein 1)
- REEP1 (receptor accessory protein 1)
- SPART (spartin)
- SPG11 (SPG11 vesicle trafficking associated, spatacsin)
- SPG7 (SPG7 matrix AAA peptidase subunit, paraplegin)
- TECPR2 (tectonin beta-propeller repeat containing 2)
- WASHC5 (WASH complex subunit 5)
- ZFYVE26 (zinc finger FYVE-type containing 26)

Term: ICD10:G114
